Chorioretinal Atrophy
Homo sapiens, Enrichr library GeDiPNet 2023

Set type: genes associated with a disease
Resource: http://gedipnet.bicnirrh.res.in/

Genes (13):
- HADHA (hydroxyacyl-CoA dehydrogenase trifunctional multienzyme complex subunit alpha)
- FSCN2 (fascin actin-bundling protein 2, retinal)
- SLC25A15 (solute carrier family 25 member 15)
- CHM (CHM Rab escort protein)
- PAX2 (paired box 2)
- VCAN (versican)
- CRX (cone-rod homeobox)
- JAG1 (jagged canonical Notch ligand 1)
- PRPH2 (peripherin 2)
- NDE1 (nudE neurodevelopment protein 1)
- SAG (S-antigen visual arrestin)
- CYP4V2 (cytochrome P450 family 4 subfamily V member 2)
- OAT (ornithine aminotransferase)
